# lipid metabolism disorder

Organism: Drosophila melanogaster
Source: Alliance of Genome Resources disease annotations
Further genes annotated only to more specific terms: 478
Evidence codes: IEA electronic annotation

An inherited metabolic disorder that involves the creation and degradation of lipids.

Associated genes (33):
- CG6847 (uncharacterized protein): implicated via orthology, IEA based on PNLIP (Hsa)
- LpR2 (Lipophorin receptor 2): implicated via orthology, IEA based on Ldlr (Rno)
- Sam-S (S-adenosylmethionine Synthetase): implicated via orthology, IEA based on sams-1 (Cel)
- CG5966 (uncharacterized protein): implicated via orthology, IEA based on PNLIP (Hsa)
- whd (withered): implicated via orthology, IEA based on CPT1A (Hsa)
- Mvk (Mevalonate kinase): implicated via orthology, IEA based on MVK (Hsa)
- Nadsyn (NAD synthetase): implicated via orthology, IEA based on NADSYN1 (Hsa)
- ACC (Acetyl-CoA carboxylase): implicated via orthology, IEA based on ACACA (Hsa)
- CG7560 (uncharacterized protein): implicated via orthology, IEA based on mthf-1 (Cel)
- CPT2 (Carnitine palmitoyltransferase 2): implicated via orthology, IEA based on CPT2 (Hsa)
- Fitm (Fat storage inducing transmembrane protein): implicated, CEA (P{GD3580}unspecified) PMID:28067622; CEA (P{KK107999}unspecified) PMID:28067622
- Cyp305a1 (Cytochrome P450 305a1): implicated via orthology, IEA based on CYP2C19 (Hsa)
- Cyp18a1 (Cytochrome P450 18a1): implicated via orthology, IEA based on CYP2C19 (Hsa)
- tup (tailup): marker via orthology, IEA based on Isl1 (Rno)
- colt (congested-like trachea): implicated via orthology, IEA based on CRC1 (Sce)
- CG17191 (uncharacterized protein): implicated via orthology, IEA based on PNLIP (Hsa)
- Gpdh2 (Glycerol-3-phosphate dehydrogenase 2): implicated via orthology, IEA based on GPD1 (Hsa)
- Mtpalpha (Mitochondrial trifunctional protein alpha subunit): implicated, CEA (Mtpα<KO>) PMID:22342726
- Tehao (tehao): implicated via orthology, IEA based on Tlr2 (Rno)
- Tl (Toll): implicated via orthology, IEA based on Tlr2 (Rno)
- Lpin (Lipin): implicated via orthology, IEA based on PAH1 (Sce)
- Gpdh1 (Glycerol-3-phosphate dehydrogenase 1): implicated via orthology, IEA based on GPD1 (Hsa)
- Toll-9 (Toll-9): implicated via orthology, IEA based on Tlr2 (Rno)
- Mfe2 (peroxisomal Multifunctional enzyme type 2): implicated via orthology, IEA based on FOX2 (Sce)
- NPFR (Neuropeptide F receptor): implicated via orthology, IEA based on NPY5R (Hsa)
- Gpdh3 (Glycerol-3-phosphate dehydrogenase 3): implicated via orthology, IEA based on GPD1 (Hsa)
- MME1 (Mitochondrial Magnesium Exporter 1): implicated via orthology, IEA based on CRC1 (Sce)
- Cyp303a1 (Cytochrome P450 303a1): implicated via orthology, IEA based on CYP2C19 (Hsa)
- Mtpbeta (Mitochondrial trifunctional protein beta subunit): implicated, CEA (Mtpβ<KO>) PMID:22342726
- Nadk2 (NAD kinase 2, mitochondrial): implicated via orthology, IEA based on NADK2 (Hsa)
- Cyp304a1 (Cytochrome P450 304a1): implicated via orthology, IEA based on CYP2C19 (Hsa)
- LpR1 (Lipophorin receptor 1): implicated via orthology, IEA based on Ldlr (Rno)
- Acat2 (Acetyl-CoA acetyltransferase 2): implicated via orthology, IEA based on ACAT2 (Hsa)

Identifier: DOID:3146
Synonyms: fatty acid metabolism disorder; lipid metabolism disorders; lipid metabolism, inborn error; lipid metabolism, inborn errors
Parent terms: is a disease of metabolism; is a inherited metabolic disorder
Child terms with annotated genes: Barth syndrome (2); peroxisomal acyl-CoA oxidase deficiency (4); carnitine palmitoyltransferase II deficiency (1); alpha-methylacyl-CoA racemase deficiency (1); syndromic X-linked intellectual disability type 10 (1); long chain 3-hydroxyacyl-CoA dehydrogenase deficiency (1); mitochondrial short-chain enoyl-CoA hydratase 1 deficiency (1); medium chain acyl-CoA dehydrogenase deficiency (1); short chain acyl-CoA dehydrogenase deficiency (2); very long chain acyl-CoA dehydrogenase deficiency (1); multiple congenital anomalies-hypotonia-seizures syndrome (8); rhizomelic chondrodysplasia punctate type 4 (2); carnitine palmitoyltransferase I deficiency (1); mitochondrial trifunctional protein deficiency (2); carnitine-acylcarnitine translocase deficiency (2); Refsum disease (3); familial hyperlipidemia (159); hypolipoproteinemia (7); Smith-Lemli-Opitz syndrome (2); steroid inherited metabolic disorder (31); lipomatosis (17); xanthomatosis (11); cerebrotendinous xanthomatosis (9); lipodystrophy (32); Dyslipidemias (163); Glycosylphosphatidylinositol Deficiency (11); lipid storage disease (325)
